# EPHA2 (EPH receptor A2)

Organism: Homo sapiens
Source: KEA3, ARCHS4.coexp library
Content: genes co-expressed with the kinase across public RNA-seq samples

Co-expressed genes (300):
CD151 MYEOV EHD2 UPF1 PSMD2 PIEZO1 SLC4A2 SACK1H FLNA EPHB4 KIF1C PKM SDC4 PXN DNMBP IQGAP3 FOSL1 HMGA1 CNOT12 DAB2IP NECTIN2 BAIAP2L1 ECE1 GNG12 CHPF2
FSTL3 ASPH TKT PLEC NOC2L CAV1 TRAF7 CUEDC1 ABL1 ADAM9 ICMT PRSS22 LAMA5 RIPK4 HDLBP GJB5 CTNNAL1 RHOC PTPRU SLC1A5 TXNRD1 EIF4G1 ZDHHC5 MAFK WDR1
TNFRSF12A SMG5 GANAB EVPL MOGS PCNX3 FRMD6 ARHGAP23 PIP5K1A HYOU1 EXT2 EHD4 PES1 HAS3 CAPN2 NFE2L1 EPS8L2 ITGA2 ANXA2 INTS1 IFFO2 EXT1 KRT80 CEP170B TEAD1
KHSRP TPM4 COL13A1 SMAD3 ALS2CL CKAP4 FLII NHSL3 SLC16A3 RAD23B CAPN1 SLC12A4 TUBB4B SHB SCNN1A PYGB ANLN S100A6 LASP1 MPRIP MYO1C ARHGEF34P AHNAK2 CHST3 ACTN4
MGAT4B CAPNS1 PLCB3 LDLR AKT1S1 GIPC1 NHERF2 ITGA3 AMOTL2 RRBP1 TRIP10 FLNB SMTN IPO7 TNS4 LGALS3BP AMIGO2 SDF4 OSMR LRP5 CCND1 BCAR3 CALR ITGB4 LOXL2
TRNP1 DSG2 PLXNA1 PHLDA2 TGM2 TRIM28 TNFRSF10B NCLN GPR39 MST1R SCRIB SYDE1 B4GALT2 MROH6 BLTP2 SLC52A2 INF2 NCOR2 MYH9 PFKP APLP2 COL7A1 NCEH1 DKK1 P4HB
PLOD3 FGFRL1 ARHGAP29 FSCN1 CAVIN1 LAMC1 KRT19 TNRC18 SLC39A7 FAT1 U2AF2 TUBB6 SHC1 F2RL1 KIFC3 ITGB5 KLF5 TPD52L2 PDIA4 SERPINH1 NDST1 AFAP1 EIF5A ITPR3 SLC7A1
PLAU PCDH1 MICALL1 KIFC1 TMEM184B ERF PTPN14 PLXNB2 SEPTIN10 PLEK2 CDC42EP1 JAG2 PHLDA1 CHPF DAG1 NELFB CENPB ERRFI1 MYOF PLOD1 GALNT2 EFNB1 ACTN1 RHBDF1 DVL1
STIP1 LRRC8A SERINC2 ATAD3A GPRC5A CTNNA1 INCENP BCL9L LAMB1 HDGF MYO1E CEP55 FZD6 SNX33 PSMD3 SEMA4B VARS1 FKBP10 LAMB3 PMEPA1 YKT6 TRIM29 JUP SZRD1 PKP3
ITGA6 RAB11FIP5 SEC61A1 ARFGAP1 CDCP1 LTBP3 ANKRD52 PPL BCAR1 ITGB1 TNFRSF21 TGFA GCN1 SEMA3F LSR TINAGL1 KRT7 NACC1 MYBBP1A CRIM1 TRAM2 RANGAP1 SH3BP4 EIF3B SPINT1
AJUBA PTPRK AP1S1 CDH3 PTPA PPP1R14B DRAP1 NT5E LRRC59 ADAM15 CTNND1 CLUH B3GNT3 RPS6KA4 ALDH1A3 DAPK3 CBLC IRAK1 TRIP6 SLC39A1 TOR4A RAI1 ID1 TJP2 RHOD
QSOX1 FOXM1 IRS1 MYO1B GJB3 CCN1 KIRREL1 PVR AGRN TRIO PLCD3 NIBAN2 SCAF1 S100A16 SH3GL1 LMNB2 PRKCSH PDLIM7 FERMT1 PTPRF POFUT1 GPC1 LMNA LAMB2 CDC42BPB
